Organism: Homo sapiens
Source: Harmonizome dataset HMDB Metabolites of Enzymes
Set type: metabolite
Association: protein-metabolite associations by manual literature curation
Measurement: association by literature curation

Genes (120):
AGK, AKAP13, ARAF, ARHGAP29, ARHGAP45, ARHGEF2, ARHGEF28, AWAT1, AWAT2, BRAF, CDC42BPA, CDC42BPB, CDC42BPG, CDIPT, CDS1, CDS2, CEL, CHN1, CHN2, CHPT1, CIT, DAGLA, DAGLB, DEF8, DGAT1,
DGAT2, DGAT2L6, DGKA, DGKB, DGKD, DGKE, DGKG, DGKH, DGKI, DGKK, DGKQ, DGKZ, GAL3ST1, GMIP, KSR1, KSR2, LIPC, LIPE, LIPF, LIPG, LPL, MOGAT1, MOGAT2, MOGAT3, MYO9A,
MYO9B, PCYT1A, PDZD8, PGS1, PITPNM1, PLCB1, PLCB2, PLCB3, PLCB4, PLCD1, PLCD3, PLCD4, PLCE1, PLCG1, PLCG2, PLCH1, PLCH2, PLCZ1, PLEKHM1, PLEKHM1P1, PLEKHM3, PLPP1, PLPP2, PLPP3, PNLIP,
PNLIPRP1, PNLIPRP2, PNLIPRP3, PNPLA2, PNPLA3, PNPLA4, PRKCA, PRKCB, PRKCD, PRKCE, PRKCG, PRKCH, PRKCI, PRKCQ, PRKCZ, PRKD1, PRKD2, PRKD3, RACGAP1, RAF1, RAPGEF2, RASGRP1, RASGRP2, RASGRP3, RASGRP4,
RASSF1, RASSF5, ROCK1, ROCK2, SGMS1, SGMS2, SNTG1, STAC, STAC2, STAC3, TNS2, TRPC3, TRPC6, TRPC7, UNC13A, UNC13B, UNC13C, VAV1, VAV2, VAV3

Set: DG(18:3(9Z,12Z,15Z)/20:4(8Z,11Z,14Z,17Z)/0:0)
Link: http://www.hmdb.ca/metabolites/HMDB07316
